# GW0742

Organism: Homo sapiens
Source: Probes & Drugs

Targets (13):
- HSD17B10 (hydroxysteroid 17-beta dehydrogenase 10): biochemical pActivity 4.9
- PPARA (peroxisome proliferator activated receptor alpha): biochemical pActivity 6.0; cellular pActivity 5.6
- MAPT (microtubule associated protein tau): biochemical pActivity 5.6
- KMT2A (lysine methyltransferase 2A): biochemical pActivity 4.95
- CYP3A4 (cytochrome P450 family 3 subfamily A member 4): biochemical pActivity 5.1
- ALOX15 (arachidonate 15-lipoxygenase): biochemical pActivity 4.5
- REP: biochemical pActivity 4.65
- RORC (RAR related orphan receptor C): biochemical pActivity 4.58
- MEN1 (menin 1): biochemical pActivity 4.95
- PPARG (peroxisome proliferator activated receptor gamma): biochemical pActivity 5.7; cellular pActivity 5.02
- ALDH1A1 (aldehyde dehydrogenase 1 family member A1): biochemical pActivity 5.0
- HPGD (15-hydroxyprostaglandin dehydrogenase): biochemical pActivity 5.0
- PPARD (peroxisome proliferator activated receptor delta): agonist; biochemical pActivity 9.0; cellular pActivity 7.89
